# GPI-anchor transamidase complex

Organism: Saccharomyces cerevisiae S288C
Source: Gene Ontology annotations
Aspect: cellular component
Evidence codes: IBA biological aspect of ancestor; IDA direct assay; IEA electronic annotation; IMP mutant phenotype; IPI physical interaction

An enzyme complex which in humans and yeast consists of at least five proteins; for example, the complex contains GAA1, GPI8, PIG-S, PIG-U, and PIG-T in human, and Gaa1p, Gab1p, Gpi8p, Gpi16p, and Gpi17p in yeast. Catalyzes the posttranslational attachment of the carboxy-terminus of a precursor protein to a GPI-anchor.

Genes annotated directly (5):
- GAA1 (GPI-anchor transamidase subunit GAA1): part of, IDA PMID:11598210; IPI PMID:15075373; IEA; IBA
- GAB1 (GPI-anchor transamidase subunit GAB1): part of, IMP PMID:15075373; IPI PMID:15075373; IPI with GPI17 PMID:15075373; IEA; 1 more
- GPI16 (GPI-anchor transamidase subunit GPI16): part of, IDA PMID:11598210; IPI PMID:15075373; IEA; IBA
- GPI17 (GPI-anchor transamidase GPI17): part of, IPI PMID:15075373; IDA PMID:15939668; IEA; IBA
- GPI8 (GPI-anchor transamidase): part of, IDA PMID:11598210; IPI PMID:15075373; IEA; IBA

Identifier: GO:0042765
Synonyms: GPIT complex
Parent terms: is a caspase complex; is a membrane protein complex; is a endoplasmic reticulum protein-containing complex; is a transferase complex; part of endoplasmic reticulum membrane
